# BL3631 (KDM2A)

Organism: Homo sapiens
Source: Harmonizome dataset NURSA Protein Complexes
Set type: protein complex
Association: protein-protein complex associations by identification of protein in complex recovered using IP-MS
Measurement: protein complex by immuno-precipitation followed by mass spectrometry

Genes (217):
CCAR2 H2AC8 DDX39A RUVBL1 EIF4A1 TRIM21 DDX3Y DSP WTAP RACGAP1 ACTL6A PDCD10 CCT5 RPRD2 PRDX2 HSPA1B TUBA4A RAB7A HNRNPF SCAF8 CNOT1 HEATR1 API5 HSP90AB1 ACTG1
HSPB1 HSPA1L HSPA2 EIF4A2 RANGAP1 YWHAQ POLDIP3 TUBB HSPD1 HCFC1 VAT1 C4B XRCC5 ANLN AHCY CCT6A SCYL3 PCBP3 VCP HNRNPK RPLP0 DDX5 VIM MSH2 GTF3C1
EIF4G1 WRNIP1 ELOC DDX52 LDHB U2SURP PDHX KHSRP HLTF CCT7 OGDH GIGYF2 YWHAB CCT2 HNRNPC ELAVL1 LDHA CCT3 ZC3H13 SMARCA5 FHL2 POLR1A KPNA1 MATR3 CBLL1
RPA2 TCOF1 SFPQ PARP1 CNOT12 RPA1 TUBA1B UIMC1 SMARCE1 DCD HDAC1 NPM1 STRN GAPDH FKBP15 PUF60 POLR1C ACTG2 ZFP37 TOP2A KIF23 TUBB7P STRN4 YWHAG RFC2
VIRMA PFN1 RAD50 SMARCC2 LRRFIP1 U2AF2 GTF2IRD1 CSE1L HSP90AA1 TUBA1C TUBB2A CNOT9 KLF5 KIF5C CCT4 RFC4 DDX46 EEF1A2 PPP2R1A UBA52 RBBP4 HSPA5 NDRG1 WDR43 TUBB4B
DNM2 DDX17 SOD1 ECT2 STK24 TUBB6 NACC1 TPX2 RPA3 PHGDH GIMAP8 PCBP2 ALDOA TARDBP AHNAK2 DLST GTF2I RBM15 XRCC6 XPO1 NELFCD ENO1 KDM2A KIF22 DIDO1
NOL11 RAVER1 HSPA6 DBT HNRNPM UTP4 RPS12 PTBP1 UTP15 QKI FEN1 IQGAP1 HNRNPA1 NUMA1 HSPA8 HDLBP RAP1GAP MAD1L1 RBBP7 KIF2C PRDX6 RPS27A MOB4 ACTB PRDX1
GCN1 LMNA DHX15 STK25 TRIP13 PPIA KPNB1 SMARCA4 CTTNBP2NL RAN KPNA2 TUBA3E RIF1 KDM5C H2AC7 AHSA1 DIAPH3 EEF1A1 CAND1 CCT8 RUVBL2 EIF4A3 HNRNPLL CRYGC SMC1A
PCBP1 MSH6 RRM2 GTF3C3 ERCC6L ETV6 HNRNPH1 SMC4 ACTC1 KGD4 EEF2 COPZ1 SKP1 TRIM28 MAD2L1 DLAT PCMTD1
